# SAP130 (Sin3A associated protein 130) (part 3 of 6)

Organism: Homo sapiens
Source: GTRD 20.06
Method: at least one ChIP-seq meta-cluster of the factor in the promoter, -1000 to +100 bp from the transcription start site

Bound genes, continued:
ENSG00000254678, ENSG00000254692, ENSG00000254699, ENSG00000254732, ENSG00000254762, ENSG00000254779, ENSG00000254842, ENSG00000254854, ENSG00000254860, ENSG00000254929, ENSG00000254935, ENSG00000254979, ENSG00000255045, ENSG00000255054, ENSG00000255073, ENSG00000255104, ENSG00000255121, ENSG00000255136, ENSG00000255139, ENSG00000255144, ENSG00000255182, ENSG00000255198, ENSG00000255234, ENSG00000255236, ENSG00000255254,
ENSG00000255292, ENSG00000255339, ENSG00000255400, ENSG00000255401, ENSG00000255432, ENSG00000255439, ENSG00000255507, ENSG00000255508, ENSG00000255513, ENSG00000255517, ENSG00000255533, ENSG00000255568, ENSG00000255585, ENSG00000255663, ENSG00000255790, ENSG00000255835, ENSG00000255921, ENSG00000255966, ENSG00000255968, ENSG00000255992, ENSG00000256007, ENSG00000256028, ENSG00000256030, ENSG00000256073, ENSG00000256100,
ENSG00000256128, ENSG00000256155, ENSG00000256159, ENSG00000256164, ENSG00000256206, ENSG00000256377, ENSG00000256407, ENSG00000256500, ENSG00000256514, ENSG00000256566, ENSG00000256589, ENSG00000256591, ENSG00000256594, ENSG00000256632, ENSG00000256646, ENSG00000256678, ENSG00000256825, ENSG00000256861, ENSG00000256925, ENSG00000256950, ENSG00000256966, ENSG00000256969, ENSG00000257052, ENSG00000257135, ENSG00000257155,
ENSG00000257221, ENSG00000257327, ENSG00000257341, ENSG00000257355, ENSG00000257379, ENSG00000257433, ENSG00000257489, ENSG00000257512, ENSG00000257763, ENSG00000257767, ENSG00000257800, ENSG00000257808, ENSG00000257839, ENSG00000257878, ENSG00000257921, ENSG00000258017, ENSG00000258086, ENSG00000258101, ENSG00000258168, ENSG00000258186, ENSG00000258285, ENSG00000258311, ENSG00000258325, ENSG00000258384, ENSG00000258404,
ENSG00000258446, ENSG00000258457, ENSG00000258465, ENSG00000258504, ENSG00000258527, ENSG00000258539, ENSG00000258591, ENSG00000258595, ENSG00000258620, ENSG00000258623, ENSG00000258633, ENSG00000258653, ENSG00000258655, ENSG00000258665, ENSG00000258674, ENSG00000258677, ENSG00000258689, ENSG00000258691, ENSG00000258704, ENSG00000258728, ENSG00000258777, ENSG00000258790, ENSG00000258881, ENSG00000258897, ENSG00000258924,
ENSG00000258941, ENSG00000258957, ENSG00000258990, ENSG00000258999, ENSG00000259053, ENSG00000259059, ENSG00000259060, ENSG00000259066, ENSG00000259080, ENSG00000259088, ENSG00000259115, ENSG00000259132, ENSG00000259164, ENSG00000259171, ENSG00000259235, ENSG00000259251, ENSG00000259316, ENSG00000259319, ENSG00000259347, ENSG00000259349, ENSG00000259353, ENSG00000259354, ENSG00000259363, ENSG00000259380, ENSG00000259409,
ENSG00000259424, ENSG00000259467, ENSG00000259474, ENSG00000259522, ENSG00000259577, ENSG00000259579, ENSG00000259580, ENSG00000259595, ENSG00000259641, ENSG00000259685, ENSG00000259687, ENSG00000259699, ENSG00000259712, ENSG00000259738, ENSG00000259750, ENSG00000259753, ENSG00000259774, ENSG00000259784, ENSG00000259788, ENSG00000259826, ENSG00000259827, ENSG00000259843, ENSG00000259867, ENSG00000259900, ENSG00000259910,
ENSG00000259943, ENSG00000259984, ENSG00000260007, ENSG00000260018, ENSG00000260031, ENSG00000260057, ENSG00000260081, ENSG00000260093, ENSG00000260101, ENSG00000260148, ENSG00000260156, ENSG00000260170, ENSG00000260209, ENSG00000260213, ENSG00000260219, ENSG00000260233, ENSG00000260274, ENSG00000260281, ENSG00000260282, ENSG00000260285, ENSG00000260338, ENSG00000260342, ENSG00000260352, ENSG00000260403, ENSG00000260420,
ENSG00000260430, ENSG00000260475, ENSG00000260493, ENSG00000260498, ENSG00000260519, ENSG00000260526, ENSG00000260537, ENSG00000260565, ENSG00000260571, ENSG00000260608, ENSG00000260657, ENSG00000260669, ENSG00000260714, ENSG00000260729, ENSG00000260735, ENSG00000260774, ENSG00000260778, ENSG00000260782, ENSG00000260806, ENSG00000260828, ENSG00000260874, ENSG00000260892, ENSG00000260914, ENSG00000260927, ENSG00000261002,
ENSG00000261054, ENSG00000261067, ENSG00000261071, ENSG00000261130, ENSG00000261147, ENSG00000261202, ENSG00000261215, ENSG00000261220, ENSG00000261227, ENSG00000261242, ENSG00000261349, ENSG00000261420, ENSG00000261423, ENSG00000261427, ENSG00000261431, ENSG00000261439, ENSG00000261459, ENSG00000261485, ENSG00000261514, ENSG00000261553, ENSG00000261574, ENSG00000261575, ENSG00000261595, ENSG00000261611, ENSG00000261645,
ENSG00000261691, ENSG00000261717, ENSG00000261832, ENSG00000261884, ENSG00000261886, ENSG00000262001, ENSG00000262099, ENSG00000262294, ENSG00000262304, ENSG00000262481, ENSG00000262583, ENSG00000262587, ENSG00000262633, ENSG00000262660, ENSG00000262691, ENSG00000262728, ENSG00000262772, ENSG00000262801, ENSG00000262879, ENSG00000263020, ENSG00000263063, ENSG00000263212, ENSG00000263293, ENSG00000263307, ENSG00000263620,
ENSG00000263627, ENSG00000263748, ENSG00000263809, ENSG00000263884, ENSG00000263934, ENSG00000264070, ENSG00000264093, ENSG00000264148, ENSG00000264187, ENSG00000264300, ENSG00000264404, ENSG00000264443, ENSG00000264527, ENSG00000264538, ENSG00000264545, ENSG00000264575, ENSG00000264589, ENSG00000264668, ENSG00000264772, ENSG00000264914, ENSG00000264920, ENSG00000265008, ENSG00000265257, ENSG00000265342, ENSG00000265451,
ENSG00000265758, ENSG00000265799, ENSG00000265818, ENSG00000266117, ENSG00000266202, ENSG00000266304, ENSG00000266501, ENSG00000266575, ENSG00000266824, ENSG00000266865, ENSG00000266913, ENSG00000266929, ENSG00000266950, ENSG00000266955, ENSG00000266973, ENSG00000266997, ENSG00000267001, ENSG00000267002, ENSG00000267022, ENSG00000267036, ENSG00000267047, ENSG00000267059, ENSG00000267084, ENSG00000267110, ENSG00000267120,
ENSG00000267140, ENSG00000267144, ENSG00000267166, ENSG00000267173, ENSG00000267174, ENSG00000267179, ENSG00000267191, ENSG00000267228, ENSG00000267239, ENSG00000267261, ENSG00000267268, ENSG00000267278, ENSG00000267280, ENSG00000267282, ENSG00000267314, ENSG00000267322, ENSG00000267334, ENSG00000267340, ENSG00000267360, ENSG00000267375, ENSG00000267385, ENSG00000267395, ENSG00000267416, ENSG00000267422, ENSG00000267446,
ENSG00000267475, ENSG00000267477, ENSG00000267518, ENSG00000267530, ENSG00000267532, ENSG00000267552, ENSG00000267570, ENSG00000267604, ENSG00000267629, ENSG00000267653, ENSG00000267658, ENSG00000267676, ENSG00000267699, ENSG00000267737, ENSG00000267740, ENSG00000267750, ENSG00000267751, ENSG00000267827, ENSG00000267852, ENSG00000267986, ENSG00000268061, ENSG00000268107, ENSG00000268133, ENSG00000268163, ENSG00000268173,
ENSG00000268186, ENSG00000268230, ENSG00000268266, ENSG00000268364, ENSG00000268400, ENSG00000268510, ENSG00000268643, ENSG00000268744, ENSG00000268750, ENSG00000268784, ENSG00000268790, ENSG00000268858, ENSG00000268870, ENSG00000268889, ENSG00000269026, ENSG00000269038, ENSG00000269054, ENSG00000269107, ENSG00000269110, ENSG00000269139, ENSG00000269145, ENSG00000269303, ENSG00000269307, ENSG00000269388, ENSG00000269476,
ENSG00000269516, ENSG00000269533, ENSG00000269590, ENSG00000269646, ENSG00000269680, ENSG00000269749, ENSG00000269755, ENSG00000269859, ENSG00000269921, ENSG00000269961, ENSG00000270008, ENSG00000270024, ENSG00000270069, ENSG00000270090, ENSG00000270136, ENSG00000270177, ENSG00000270249, ENSG00000270299, ENSG00000270316, ENSG00000270332, ENSG00000270344, ENSG00000270347, ENSG00000270419, ENSG00000270504, ENSG00000270549,
ENSG00000270562, ENSG00000270604, ENSG00000270607, ENSG00000270673, ENSG00000270694, ENSG00000270761, ENSG00000270775, ENSG00000270872, ENSG00000270876, ENSG00000271040, ENSG00000271049, ENSG00000271099, ENSG00000271119, ENSG00000271200, ENSG00000271215, ENSG00000271284, ENSG00000271335, ENSG00000271380, ENSG00000271399, ENSG00000271430, ENSG00000271443, ENSG00000271483, ENSG00000271495, ENSG00000271538, ENSG00000271576,
ENSG00000271741, ENSG00000271784, ENSG00000271849, ENSG00000271853, ENSG00000271855, ENSG00000271888, ENSG00000271918, ENSG00000271938, ENSG00000271949, ENSG00000271991, ENSG00000272081, ENSG00000272086, ENSG00000272104, ENSG00000272146, ENSG00000272162, ENSG00000272172, ENSG00000272192, ENSG00000272259, ENSG00000272269, ENSG00000272273, ENSG00000272277, ENSG00000272384, ENSG00000272410, ENSG00000272459, ENSG00000272502,
ENSG00000272523, ENSG00000272524, ENSG00000272525, ENSG00000272556, ENSG00000272617, ENSG00000272645, ENSG00000272647, ENSG00000272657, ENSG00000272662, ENSG00000272677, ENSG00000272679, ENSG00000272693, ENSG00000272721, ENSG00000272741, ENSG00000272752, ENSG00000272762, ENSG00000272822, ENSG00000272853, ENSG00000272869, ENSG00000272888, ENSG00000272894, ENSG00000272896, ENSG00000272916, ENSG00000272921, ENSG00000272931,
ENSG00000272933, ENSG00000272980, ENSG00000272994, ENSG00000273004, ENSG00000273015, ENSG00000273047, ENSG00000273049, ENSG00000273062, ENSG00000273066, ENSG00000273084, ENSG00000273106, ENSG00000273137, ENSG00000273154, ENSG00000273171, ENSG00000273179, ENSG00000273184, ENSG00000273189, ENSG00000273217, ENSG00000273249, ENSG00000273259, ENSG00000273269, ENSG00000273270, ENSG00000273272, ENSG00000273299, ENSG00000273340,
ENSG00000273341, ENSG00000273345, ENSG00000273432, ENSG00000273472, ENSG00000273571, ENSG00000273596, ENSG00000273654, ENSG00000273674, ENSG00000273701, ENSG00000273724, ENSG00000273734, ENSG00000273998, ENSG00000274086, ENSG00000274154, ENSG00000274259, ENSG00000274265, ENSG00000274322, ENSG00000274430, ENSG00000274605, ENSG00000274760, ENSG00000274922, ENSG00000274934, ENSG00000275157, ENSG00000275161, ENSG00000275198,
ENSG00000275294, ENSG00000275386, ENSG00000275395, ENSG00000275406, ENSG00000275437, ENSG00000275468, ENSG00000275613, ENSG00000275634, ENSG00000275645, ENSG00000275646, ENSG00000275674, ENSG00000275688, ENSG00000275871, ENSG00000275944, ENSG00000275981, ENSG00000276019, ENSG00000276067, ENSG00000276089, ENSG00000276116, ENSG00000276185, ENSG00000276302, ENSG00000276386, ENSG00000276470, ENSG00000276609, ENSG00000276678,
ENSG00000276718, ENSG00000276784, ENSG00000276805, ENSG00000276991, ENSG00000277072, ENSG00000277108, ENSG00000277112, ENSG00000277252, ENSG00000277269, ENSG00000277427, ENSG00000277460, ENSG00000277502, ENSG00000277524, ENSG00000277599, ENSG00000277602, ENSG00000277611, ENSG00000277653, ENSG00000277782, ENSG00000277830, ENSG00000277922, ENSG00000277986, ENSG00000278013, ENSG00000278050, ENSG00000278144, ENSG00000278200,
ENSG00000278400, ENSG00000278487, ENSG00000278922, ENSG00000278951, ENSG00000278952, ENSG00000278953, ENSG00000278963, ENSG00000278966, ENSG00000279035, ENSG00000279048, ENSG00000279063, ENSG00000279068, ENSG00000279069, ENSG00000279114, ENSG00000279126, ENSG00000279140, ENSG00000279198, ENSG00000279212, ENSG00000279227, ENSG00000279243, ENSG00000279253, ENSG00000279257, ENSG00000279259, ENSG00000279268, ENSG00000279283,
ENSG00000279306, ENSG00000279322, ENSG00000279362, ENSG00000279407, ENSG00000279430, ENSG00000279446, ENSG00000279472, ENSG00000279488, ENSG00000279491, ENSG00000279539, ENSG00000279546, ENSG00000279584, ENSG00000279591, ENSG00000279601, ENSG00000279609, ENSG00000279613, ENSG00000279650, ENSG00000279663, ENSG00000279689, ENSG00000279691, ENSG00000279742, ENSG00000279744, ENSG00000279747, ENSG00000279799, ENSG00000279840,
ENSG00000279852, ENSG00000279859, ENSG00000279879, ENSG00000279886, ENSG00000279901, ENSG00000279908, ENSG00000279930, ENSG00000279988, ENSG00000280022, ENSG00000280028, ENSG00000280040, ENSG00000280046, ENSG00000280050, ENSG00000280053, ENSG00000280129, ENSG00000280138, ENSG00000280139, ENSG00000280151, ENSG00000280152, ENSG00000280155, ENSG00000280160, ENSG00000280161, ENSG00000280186, ENSG00000280187, ENSG00000280194,
ENSG00000280211, ENSG00000280233, ENSG00000280277, ENSG00000280302, ENSG00000280303, ENSG00000280326, ENSG00000280331, ENSG00000280334, ENSG00000280357, ENSG00000280362, ENSG00000280367, ENSG00000280400, ENSG00000280417, ENSG00000280426, ENSG00000280440, ENSG00000280530, ENSG00000280537, ENSG00000280571, ENSG00000280603, ENSG00000280671, ENSG00000280734, ENSG00000280778, ENSG00000280890, ENSG00000280893, ENSG00000280987,
ENSG00000281010, ENSG00000281126, ENSG00000281162, ENSG00000281311, ENSG00000281348, ENSG00000281501, ENSG00000281571, ENSG00000281620, ENSG00000281808, ENSG00000281873, ENSG00000281937, ENSG00000281938, ENSG00000282199, ENSG00000282206, ENSG00000282278, ENSG00000282381, ENSG00000282527, ENSG00000282682, ENSG00000282804, ENSG00000282827, ENSG00000282836, ENSG00000282840, ENSG00000282870, ENSG00000282988, ENSG00000282996,
ENSG00000283023, ENSG00000283143, ENSG00000283156, ENSG00000283162, ENSG00000283189, ENSG00000283196, ENSG00000283201, ENSG00000283208, ENSG00000283219, ENSG00000283224, ENSG00000283228, ENSG00000283234, ENSG00000283245, ENSG00000283263, ENSG00000283299, ENSG00000283321, ENSG00000283352, ENSG00000283411, ENSG00000283515, ENSG00000283528, ENSG00000283549, ENSG00000283563, ENSG00000283580, ENSG00000283590, ENSG00000283619,
ENSG00000283627, ENSG00000283635, ENSG00000283663, ENTPD1-AS1, ENTPD2, ENTPD3-AS1, ENTPD4, ENTPD5, ENTPD6, ENTPD7, ENTPD8, ENTR1, ENTREP3, ENY2, EOGT, EOLA1, EOLA1-DT, EOLA2, EOLA2-DT, EP300, EP300-AS1, EP400, EP400P1, EPAS1, EPB41,
EPB41L1, EPB41L2, EPB41L4B, EPC1, EPC2, EPCAM, EPCIP-AS1, EPG5, EPHA1, EPHA2, EPHA3, EPHB4, EPHX1, EPHX2, EPM2A, EPM2A-DT, EPM2AIP1, EPN1, EPN2, EPN2-AS1, EPO, EPOR, EPPK1, EPRS1, EPS15,
EPS15-AS1, EPS15L1, EPS8, EPS8L1, EPS8L2, EPS8L3, ERAL1, ERAP1, ERBB2, ERBB3, ERBIN, ERC1, ERCC1, ERCC2, ERCC3, ERCC4, ERCC5, ERCC6, ERCC6L, ERCC6L2, ERCC6L2-AS1, ERCC8, ERF, ERFE, ERG28,
ERGIC1, ERGIC2, ERGIC3, ERH, ERI1, ERI2, ERI3, ERICH1, ERICH6, ERICH6-AS1, ERLEC1, ERLIN1, ERLIN2, ERLN, ERMARD, ERMP1, ERN1, ERN2, ERO1A, ERO1B, ERP29, ERP44, ERRFI1, ERV3-1, ERVH48-1,
ERVK3-1, ESAM, ESAM-AS1, ESCO1, ESCO2, ESD, ESF1, ESPL1, ESPN, ESPNL, ESR2, ESRP2, ESRRA, ESYT1, ESYT3, ETAA1, ETF1, ETFA, ETFB, ETFBKMT, ETFDH, ETFRF1, ETHE1, ETNK1, ETNK1-DT,
ETNK2, ETS2, ETV2, ETV3, ETV4, ETV5, ETV6, EVA1A, EVA1A-AS, EVA1B, EVI5, EVI5L, EVL, EWSAT1, EWSR1, EXD1, EXD2, EXD3, EXO1, EXO5, EXOC1, EXOC2, EXOC3, EXOC3L1, EXOC3L2,
EXOC3L4, EXOC4, EXOC5, EXOC6, EXOC6B, EXOC7, EXOC8, EXOG, EXOSC1, EXOSC10, EXOSC2, EXOSC3, EXOSC4, EXOSC5, EXOSC6, EXOSC7, EXOSC8, EXOSC8P1, EXOSC9, EXPH5, EXT1, EXT2, EXTL2, EXTL3, EXTL3-AS1,
EYA3, EYS, EZH1, EZH2, EZR, EZR-AS1, F10, F11, F12, F2, F2RL1, F3, F5, F7, F8, FA2H, FAABTP, FAAH, FAAP100, FAAP20, FAAP24, FABP1, FABP3, FABP5P3, FADD,
FADS1, FADS2, FADS3, FAF1, FAH, FAHD1, FAHD2A, FALEC, FAM107B, FAM110A, FAM110C, FAM111A-DT, FAM114A2, FAM117A, FAM117B, FAM120AOS, FAM120B, FAM131A, FAM131B-AS2, FAM133B, FAM133GP, FAM135A, FAM135B, FAM13A, FAM13B,
FAM13C, FAM151B, FAM151B-DT, FAM156A, FAM161A, FAM161B, FAM162A, FAM168A, FAM168B, FAM169A, FAM171A1, FAM171A2, FAM174A, FAM174A-DT, FAM174C, FAM185A, FAM186A, FAM187A, FAM193A, FAM193B, FAM199X, FAM204A, FAM20A, FAM20B, FAM20C,
FAM216A, FAM219A, FAM219B, FAM21EP, FAM220A, FAM221B, FAM222A, FAM222A-AS1, FAM222B, FAM227A, FAM227B, FAM228B, FAM229B, FAM234A, FAM234B, FAM237A, FAM241A, FAM241B, FAM24B, FAM27C, FAM32A, FAM3A, FAM3B, FAM3C, FAM43A,
FAM47E, FAM47E-STBD1, FAM50A, FAM53A, FAM53B, FAM66C, FAM76A, FAM76B, FAM78A, FAM81A, FAM81B, FAM86B1, FAM86B2, FAM86B3P, FAM86C1P, FAM86C2P, FAM86DP, FAM86EP, FAM86FP, FAM86GP, FAM86HP, FAM86JP, FAM86KP, FAM86MP, FAM89A,
FAM89B, FAM8A1, FAM91A1, FAN1, FANCA, FANCB, FANCD2, FANCE, FANCG, FANCI, FANCL, FANCM, FANK1, FARP1, FARP2, FARS2, FARSA, FARSB, FASN, FASTK, FASTKD1, FASTKD2, FASTKD3, FASTKD4, FASTKD5,
FAT1, FAT3, FAU, FAUP4, FAXDC2, FBF1, FBH1, FBL, FBLIM1, FBLL1, FBLN1, FBLN7, FBN3, FBRS, FBRSL1, FBXL12, FBXL13, FBXL14, FBXL15, FBXL16, FBXL17, FBXL18, FBXL19, FBXL19-AS1, FBXL2,
FBXL20, FBXL22, FBXL3, FBXL4, FBXL5, FBXL6, FBXL8, FBXL9P, FBXO10, FBXO11, FBXO15, FBXO16, FBXO17, FBXO2, FBXO21, FBXO22, FBXO24, FBXO25, FBXO28, FBXO3, FBXO30, FBXO31, FBXO32, FBXO34, FBXO34-AS1,
FBXO36, FBXO38, FBXO4, FBXO42, FBXO43, FBXO44, FBXO45, FBXO46, FBXO48, FBXO5, FBXO6, FBXO8, FBXO9, FBXW11, FBXW2, FBXW4, FBXW5, FBXW7, FBXW8, FBXW9, FCF1, FCGR2A, FCGRT, FCHO1, FCHO2,
FCHSD1, FCHSD2, FCMR, FCRLA, FCSK, FDFT1, FDPS, FDX1, FDX2, FDXACB1, FDXR, FECH, FEM1A, FEM1B, FEM1C, FEN1, FER, FER1L4, FERMT1, FERMT2, FERMT3, FERRY3, FES, FEZ2, FGA,
FGD3, FGD4, FGD5-AS1, FGF1, FGF14, FGF14-AS2, FGF14-IT1, FGF18, FGF20, FGF22, FGF8, FGF9, FGFBP3, FGFR1, FGFR1OP2, FGFR2, FGFR3, FGFR3P6, FGFR4, FGFRL1, FGG, FGGY, FGL1, FH, FHAD1,
FHIP1A, FHIP1A-DT, FHIP1B, FHIP2A, FHIP2B, FHIT, FHL1P1, FHL2, FHL3, FHOD1, FICD, FIG4, FIGN, FIGNL1, FILIP1L, FIP1L1, FIRRE, FIRRM, FIS1, FITM1, FITM2, FIZ1, FKBP10, FKBP14, FKBP15,
FKBP1A, FKBP1B, FKBP2, FKBP3, FKBP4, FKBP5, FKBP7, FKBP8, FKBP9, FKBPL, FKRP, FKTN, FKTN-AS1, FLACC1, FLAD1, FLCN, FLII, FLJ33534, FLJ38576, FLNA, FLNB, FLNC-AS1, FLOT1, FLOT2, FLRT3,
FLT3LG, FLVCR1, FLVCR1-DT, FLVCR2, FLYWCH1, FLYWCH2, FMC1, FMC1-LUC7L2, FMN1, FMNL2, FMNL3, FMO4, FMO5, FMR1, FMR1-AS1, FN1, FN3K, FN3KRP, FNBP1L, FNBP4, FNDC3A, FNDC3B, FNIP1, FNIP2, FNTA,
FNTB, FOCAD-AS1, FOS, FOSB, FOSL1, FOSL2, FOSL2-AS1, FOXA1, FOXA2, FOXA3, FOXC1, FOXD1, FOXJ1, FOXJ2, FOXJ3, FOXK1, FOXK2, FOXM1, FOXN2, FOXN3, FOXN3-AS1, FOXN4, FOXO1, FOXO3, FOXO4,
FOXP1, FOXP4, FOXP4-AS1, FOXQ1, FOXRED1, FOXRED2, FP565171.1, FPGS, FPGT, FPGT-TNNI3K, FPR1, FRA10AC1, FRAS1, FRAT1, FRAT2, FRG1, FRG1-DT, FRG1BP, FRG1CP, FRG1HP, FRG1JP, FRK, FRMD3, FRMD3-AS1, FRMD4B,
FRMD6, FRMD6-AS1, FRMD8, FRMPD1, FRRS1, FRRS1L, FRS2, FRS3, FRY, FRYL, FRZB, FSAF1, FSCN1, FSCN2, FSD1, FSD1L, FSIP1, FSIP2, FST, FSTL3, FTCD, FTCDNL1, FTH1, FTL, FTO,
FTSJ1, FTSJ3, FTX, FUBP3, FUCA1, FUCA2, FUNDC2, FUOM, FUS, FUT2, FUT4, FUT5, FUT6, FUT8, FUZ, FXN, FXR1, FXR2, FXYD2, FXYD5, FYB2, FYCO1, FYN, FYRD1, FYTTD1,
FZD1, FZD3, FZD4, FZD4-DT, FZD5, FZD6, FZD9, FZR1, G2E3, G3BP1, G3BP1P1, G3BP2, G6PC1, G6PC3, G6PD, GAA, GAB1, GAB2, GABARAP, GABARAPL1, GABARAPL2, GABBR1, GABPA, GABPB1, GABRE,
GAD1, GADD45A, GADD45B, GADD45GIP1, GAK, GAL3ST1, GALE, GALK1, GALK2, GALM, GALNS, GALNT1, GALNT10, GALNT11, GALNT12, GALNT2, GALNT4, GALT, GAMT, GAN, GANAB, GANC, GAPDH, GAPVD1, GAR1,
GAR1-DT, GARNL3, GARRE1, GARS1, GART, GAS1RR, GAS2, GAS2L1, GAS2L3, GAS5, GAS7, GASK1B, GASK1B-AS1, GATA2, GATA4, GATA5, GATA6, GATA6-AS1, GATAD1, GATAD2A, GATAD2B, GATB, GATC, GATD3, GATM,
GBA1, GBA1LP, GBA2, GBF1, GBP2, GBP3, GBX1, GBX2, GCA, GCAT, GCC1, GCC2, GCC2-AS1, GCDH, GCFC2, GCGR, GCH1, GCHFR, GCKR, GCLC, GCLM, GCN1, GCNT1, GCNT2, GCNT3,
GCSH, GDAP1, GDAP1L1, GDAP2, GDE1, GDF11, GDF15, GDF5, GDF9, GDI1, GDNF, GDPD1, GDPD3, GDPD5, GDPGP1, GEMIN2, GEMIN4, GEMIN5, GEMIN6, GEMIN7, GEMIN8, GEN1, GET1, GET3, GET4,
GFAP, GFER, GFI1, GFI1B, GFM1, GFM2, GFOD1, GFOD2, GFOD3P, GFPT1, GFUS, GGA1, GGA2, GGA3, GGACT, GGCT, GGCTP1, GGCX, GGH, GGN, GGNBP2, GGPS1, GGT1, GGT5, GGT6,
GGT7, GHDC, GHITM, GHR, GHRL, GHRLOS, GID4, GID8, GIGYF2, GIHCG, GIN1, GINM1, GINS1, GINS2, GINS3, GINS4, GIPC1, GIPC2, GIPR, GIT1, GIT2, GJB1, GJC1, GJC2, GK,
GK5, GKAP1, GLA, GLB1, GLB1L, GLCCI1, GLCE, GLDC, GLE1, GLG1, GLI4, GLIPR2, GLIS2, GLIS2-AS1, GLMN, GLMP, GLO1, GLOD4, GLOD5, GLRA1, GLRX, GLRX2, GLRX3, GLRX5, GLS,
GLS2, GLT8D2, GLTC1, GLTP, GLTPD2, GLUD1, GLUD1P2, GLUL, GLYATL1, GLYCTK, GLYR1, GM2A, GMCL1, GMDS, GMDS-DT, GMEB1, GMEB2, GMFB, GMFG, GMNN, GMPPA, GMPPB, GMPS, GNA11, GNA12,
GNA13, GNAI2, GNAI3, GNAL, GNAQ, GNAS, GNAT1, GNAZ, GNB1, GNB1-DT, GNB1L, GNB2, GNB4, GNB5, GNE, GNG4, GNG5, GNG7, GNL1, GNL2, GNL3, GNL3L, GNMT, GNPAT, GNPDA1,
GNPDA2, GNPNAT1, GNPTAB, GNPTG, GNRHR2, GNS, GOLGA1, GOLGA2, GOLGA3, GOLGA4, GOLGA4-AS1, GOLGA5, GOLGA7, GOLGA7B, GOLGA7B-DT, GOLGA8A, GOLGA8B, GOLGB1, GOLIM4, GOLM2, GOLPH3, GOLPH3L, GOLT1A, GOLT1B, GON4L,
GON7, GORAB, GORAB-AS1, GORASP1, GORASP2, GOSR1, GOSR2, GOT1, GOT1-DT, GOT2, GPAA1, GPALPP1, GPAM, GPANK1, GPAT3, GPAT4, GPATCH11, GPATCH2, GPATCH2L, GPATCH3, GPATCH4, GPATCH8, GPBP1, GPBP1L1, GPC1,
GPC3, GPC6, GPCPD1, GPD1, GPD1L, GPER1, GPHA2, GPHN, GPHRA, GPHRB, GPI, GPKOW, GPLD1, GPN1, GPN2, GPN3, GPNMB, GPR107, GPR108, GPR137, GPR137B, GPR137C, GPR143, GPR146, GPR153,
GPR156, GPR157, GPR158, GPR160, GPR162, GPR17, GPR19, GPR199P, GPR3, GPR35, GPR37L1, GPR39, GPR6, GPR61, GPR63, GPRC5B, GPRC5C, GPRC5D-AS1, GPS1, GPS2, GPSM1, GPSM2, GPSM3, GPT, GPT2,
GPX1, GPX2, GPX3, GPX4, GRAMD1A, GRAMD2B, GRAMD4, GRASLND, GRB2, GRB7, GREB1, GRHL1, GRHPR, GRIA2, GRIFIN, GRIK1-AS3, GRIK4, GRIN1, GRIN3B, GRINA, GRIPAP1, GRK1, GRK2, GRK4, GRK6,
GRM1, GRM2, GRN, GRP, GRPEL1, GRPEL2, GRSF1, GRTP1, GRWD1, GS1-204I12.4, GSAP, GSDMA, GSDMD, GSE1, GSEC, GSK3A, GSK3B-DT, GSKIP, GSN, GSPT1, GSR, GSS, GSTA4, GSTCD, GSTK1,
GSTM2, GSTM3, GSTM4, GSTO1, GSTZ1, GSX1, GTF2A1, GTF2A1-AS1, GTF2A2, GTF2B, GTF2E1, GTF2E2, GTF2F1, GTF2F2, GTF2H1, GTF2H2C, GTF2H3, GTF2H4, GTF2H5, GTF2I, GTF2IP12, GTF2IP4, GTF2IRD1P1, GTF3A, GTF3C1,
GTF3C2, GTF3C2-AS2, GTF3C3, GTF3C4, GTF3C5, GTF3C6, GTPBP1, GTPBP2, GTPBP3, GTPBP4, GTPBP6, GTPBP8, GTSE1, GTSE1-DT, GUCA2A, GUCA2B, GUCD1, GUCY1A2, GUF1, GUK1, GUSB, GUSBP1, GUSBP11, GUSBP2, GUSBP5,
GVQW3, GXYLT1, GXYLT2, GYG1, GYG2, GYS1, GZF1, H1-10, H1-2, H1-4, H1-5, H1-9P, H2AC11, H2AC12, H2AC13, H2AC15, H2AC17, H2AC20, H2AC21, H2AC4, H2AC6, H2AC7, H2AC8, H2AJ, H2AX,
H2AZ1, H2AZ2-DT, H2BC11, H2BC12, H2BC13, H2BC14, H2BC15, H2BC17, H2BC18, H2BC21, H2BC4, H2BC5, H2BC7, H2BC8, H2BC9, H3-3B, H3C10, H3C12, H3C13, H3C4, H3C7, H3P1, H3P3, H3P41, H4C11,
H4C12, H4C16, H4C2, H4C3, H4C4, H4C5, H4C8, H6PD, HAAO, HABP4, HACD1, HACD2, HACD3, HACE1, HACL1, HACL2, HADH, HADHA, HADHB, HAGH, HAGHL, HAL, HAMP, HAPSTR1, HARBI1,
HARS1, HARS2, HASPIN, HAT1, HAUS1, HAUS2, HAUS3, HAUS4, HAUS5, HAUS5-DT, HAUS6, HAUS7, HAUS8, HAVCR1, HAVCR2, HAX1, HBEGF, HBP1, HBS1L, HBZP1, HCAR2, HCAR3, HCCS, HCCS-DT, HCFC1,
HCFC1R1, HCFC2, HCG11, HCG15, HCG18, HCG20, HCG25, HCG27, HCG9, HCN3, HCP5, HCRTR1, HCST, HDAC1, HDAC10, HDAC11, HDAC11-AS1, HDAC2, HDAC3, HDAC4, HDAC4-AS1, HDAC5, HDAC6, HDAC7, HDAC8,
HDDC3, HDGF, HDHD2, HDHD3, HDIP1, HDLBP, HEATR1, HEATR3, HEATR4, HEATR5A, HEATR5A-DT, HEATR5B, HEATR6, HEBP1, HEBP2, HECA, HECTD1, HECTD3, HECTD4, HEG1, HELB, HELLS, HELQ, HELZ, HEMK1,
HEMK2, HERC1, HERC2P2, HERC2P9, HERC3, HERC4, HERC5, HERPUD1, HERPUD2, HERPUD2-AS1, HES1, HES4, HES6, HEXA, HEXA-AS1, HEXB, HEXD, HEXIM1, HEXIM2, HEXIM2-AS2, HEY1, HEY2, HEY2-AS1, HEYL, HFE,
HGD, HGFAC, HGH1, HGS, HHAT, HHATL, HHEX, HIBADH, HIBCH, HIC1, HIC2, HID1, HIF1A, HIF1AN, HIGD1A, HIGD2A, HIGD2B, HIKESHI, HILPDA, HILPDA-AS1, HINFP, HINT1, HINT2, HINT3, HIP1,
HIP1R, HIPK1, HIPK1-AS1, HIPK2, HIRA, HIRIP3, HISLA, HIST1H3B, HIST1H3C, HIVEP1, HIVEP2, HJURP, HJV, HK1, HK2, HK2-DT, HLA-A, HLA-C, HLA-DMA, HLA-DQB1, HLA-E, HLA-F, HLA-F-AS1, HLA-H, HLA-J,
HLA-L, HLCS, HLCS-AS1, HLF, HM13, HM13-AS1, HM13-IT1, HMBOX1, HMBS, HMCES, HMCN2, HMG20B, HMGA1, HMGA2, HMGB1, HMGB2, HMGB3, HMGCL, HMGCR, HMGCS1, HMGN1, HMGN2, HMGN3, HMGN4, HMGN5,
HMGXB3, HMGXB4, HMMR, HMOX1, HMOX2, HMX2, HNF1A, HNF1A-AS1, HNF4A, HNF4A-AS1, HNF4G, HNMT, HNRNPA0, HNRNPA1, HNRNPA2B1, HNRNPA3, HNRNPAB, HNRNPC, HNRNPD, HNRNPDL, HNRNPF, HNRNPH1, HNRNPH2, HNRNPH3, HNRNPK,
HNRNPL, HNRNPLL, HNRNPM, HNRNPR, HNRNPU, HNRNPUL1, HNRNPUL2, HNRNPUL2-BSCL2, HOATZ, HOGA1, HOMER1, HOMER2, HOMEZ, HOOK1, HOOK2, HOOK3, HOXA10-HOXA9, HOXA13, HOXA4, HOXA5, HOXA6, HOXC10, HOXC13-AS, HOXC6, HOXC9,
HP, HP1BP3, HPCAL1, HPD, HPF1, HPN, HPR, HPRT1, HPS1, HPS3, HPS4, HPS5, HPS6, HPX, HRAS, HRC, HRCT1, HRG, HRH3, HRK, HROB, HS1BP3, HS1BP3-IT1, HS2ST1, HS3ST2
